Set: oct4
Species: Homo sapiens
Database: Harmonizome dataset GeneRIF Biological Term Annotations
Set type: biological term
Association: gene-biological term associations from literature-supported statements describing functions of genes
Measurement: association by literature curation

Genes (81):
- BAK1 (BCL2 antagonist/killer 1)
- THY1 (Thy-1 cell surface antigen)
- ITCH (itchy E3 ubiquitin protein ligase)
- TP63 (tumor protein p63)
- CTNNB1 (catenin beta 1)
- PDGFRA (platelet derived growth factor receptor alpha)
- NR2F2 (nuclear receptor subfamily 2 group F member 2)
- ETV4 (ETS variant transcription factor 4)
- NANOG (Nanog homeobox)
- FOXP1 (forkhead box P1)
- PROM1 (prominin 1)
- SLC22A2 (solute carrier family 22 member 2)
- FOXO1 (forkhead box O1)
- MIR302A (microRNA 302a)
- TERT (telomerase reverse transcriptase)
- SOX4 (SRY-box transcription factor 4)
- PSCA (prostate stem cell antigen)
- AKT1 (AKT serine/threonine kinase 1)
- SART3 (spliceosome associated factor 3, U4/U6 recycling protein)
- FZD9 (frizzled class receptor 9)
- BST1 (bone marrow stromal cell antigen 1)
- NR5A2 (nuclear receptor subfamily 5 group A member 2)
- SOX2 (SRY-box transcription factor 2)
- NKX2-1 (NK2 homeobox 1)
- CXCR4 (C-X-C motif chemokine receptor 4)
- MIR34A (microRNA 34a)
- MIR125B2 (microRNA 125b-2)
- MIR125B1 (microRNA 125b-1)
- EPAS1 (endothelial PAS domain protein 1)
- MYOD1 (myogenic differentiation 1)
- GATA4 (GATA binding protein 4)
- ID4 (inhibitor of DNA binding 4)
- DNMT3A (DNA methyltransferase 3 alpha)
- KPNA2 (karyopherin subunit alpha 2)
- CD44 (CD44 molecule (IN blood group))
- CDX2 (caudal type homeobox 2)
- EWSR1 (EWS RNA binding protein 1)
- CEACAM3 (CEA cell adhesion molecule 3)
- DNMT1 (DNA methyltransferase 1)
- MIR145 (microRNA 145)
- SENP1 (SUMO specific peptidase 1)
- SALL4 (spalt like transcription factor 4)
- FUT4 (fucosyltransferase 4)
- WNT1 (Wnt family member 1)
- SOX17 (SRY-box transcription factor 17)
- KLF4 (KLF transcription factor 4)
- SRY (sex determining region Y)
- ZFP42 (ZFP42 zinc finger protein)
- MUC16 (mucin 16, cell surface associated)
- ELF3 (E74 like ETS transcription factor 3)
- NGFR (nerve growth factor receptor)
- AHR (aryl hydrocarbon receptor)
- MBD6 (methyl-CpG binding domain protein 6)
- CCND1 (cyclin D1)
- WRN (WRN RecQ like helicase)
- ABCG2 (ATP binding cassette subfamily G member 2 (JR blood group))
- MYC (MYC proto-oncogene, bHLH transcription factor)
- ITGA6 (integrin subunit alpha 6)
- POU5F1P4 (POU class 5 homeobox 1 pseudogene 4)
- TNC (tenascin C)
- POU2F1 (POU class 2 homeobox 1)
- CD34 (CD34 molecule)
- NES (nestin)
- L1TD1 (LINE1 type transposase domain containing 1)
- POU5F1B (POU class 5 homeobox 1B)
- ABCB1 (ATP binding cassette subfamily B member 1)
- KIT (KIT proto-oncogene, receptor tyrosine kinase)
- ESRRB (estrogen related receptor beta)
- DHX9 (DExH-box helicase 9)
- DAZL (deleted in azoospermia like)
- STAT3 (signal transducer and activator of transcription 3)
- NOTCH1 (notch receptor 1)
- TP53 (tumor protein p53)
- LIN28A (lin-28 RNA binding posttranscriptional regulator A)
- POU5F1 (POU class 5 homeobox 1)
- LDHA (lactate dehydrogenase A)
- ABCC1 (ATP binding cassette subfamily C member 1 (ABCC1 blood group))
- BIRC5 (baculoviral IAP repeat containing 5)
- SCRG1 (stimulator of chondrogenesis 1)
- MIR335 (microRNA 335)
- TSPY1 (testis specific protein Y-linked 1)
